Delayed speech and language development
Homo sapiens, DisGeNET, curated associations

UMLS: C0454644
Class: Finding

Associated genes (5):
- MED13 (mediator complex subunit 13): score 0.40; GENOMICS_ENGLAND; 1 papers
- POU3F3 (POU class 3 homeobox 3): score 0.30; GENOMICS_ENGLAND; 1 papers
- METTL5 (methyltransferase 5, N6-adenosine): score 0.30; GENOMICS_ENGLAND; 1 papers
- OXR1 (oxidation resistance 1): score 0.30; GENOMICS_ENGLAND; 0 papers
- MED12L (mediator complex subunit 12L): score 0.30; GENOMICS_ENGLAND; 1 papers
